Ppip5k2
Mus musculus, miEAA, miRTarBase mature

microRNAs (2):
- mmu-miR-425-5p
- mmu-miR-181a-5p
